# P4-atpase phospholipid flippase accessory subunits (FLIP-P4-A)

Organism: Drosophila melanogaster
Source: FlyBase gene groups

Members (1):
- Cdc50 (Cell division cycle 50)

Identifier: FBgg0001897
Parent terms: subgroup of P4-atpase phospholipid flippase subunits (FLIP-P4)
